Compound: A-987306
Species: Homo sapiens
Database: DSigDB
Evidence: Therapeutic Target Database

Inhibitor (14):
HTR2A, CHRM4, DRD3, CHRM2, CCR1, CHRM3, AVPR1A, HTR1A, TACR2, HTR2B, CHRM1, HTR3A, HTR1B, ADORA1
